Organism: Homo sapiens
Source: DoRothEA, low-confidence levels D and E
Confidence scale: A (highest, curated) to E (lowest, predicted from motifs or co-expression)

Confidence E, positive mode of regulation (234):
NCBP3 RSAD1 ZDHHC6 ZMYM6 TRMT10B ZNF616 KLC1 WDR75 ZNF558 ZNF354B TBC1D30 HMBOX1 RPAP2 ZNF347 TMEM260 ZC3H11A LEAP2 TRMT13 TRIM27 YJEFN3 TRA2A TRPM7 ENTR1 NKRF PLXNA3
LYG1 CRLF3 C8orf76 MITD1 SRSF7 RSRP1 ZCCHC8 HYPK ZNF24 UBE2G2 ZNF260 MARK3 ZNF202 PCGF1 HNRNPH3 POGLUT1 DFFB SS18L1 PHF11 ZNF621 HERC4 CARD8 INTS8 COLGALT1 ZNF195
TAF5 SNRNP48 ZNF485 CHORDC1 ZNF473 SLC35B3 ZGLP1 MIS12 ZNF84 SLC25A17 TAF1D MPHOSPH8 STAT2 ERI1 ZNF121 DCAF4L1 ABCC2 DDX55 LRRC69 TEPSIN FSAF1 TXNL4B SRGAP2 HP1BP3 MDM4
POLG2 ICE2 ZNF638 TIAL1 PRPF39 PTPN2 RBM4 DNAJC16 ZNF283 NUP42 TMEM39A ZNF320 APTX AUP1 HELB C3orf62 METTL4 TARDBP SUGT1 CLDN15 HNRNPA3 ZBTB1 CCNA2 TMCO6 C10orf88
VPS53 LSM6 POLR2H KRABD4 CGAS CSPP1 LARS1 ZNF525 GXYLT1 FGFR1OP2 ARL6IP6 BIRC2 ZNF799 SRSF1 ODR4 TMEM170A NASP CDK10 MAP3K7 PDS5A EED TUBGCP4 GATC IL10RB CFAP298
ZNF614 DCAF17 NDUFAF7 UTP6 BORA ZC3H8 RBM39 MRPS5 TRIM52 HNRNPH1 ZNF286A SLC30A7 ANKRD49 ZNF765 IKBKB PAPOLA SMC6 CUZD1 CCDC66 ZNF814 ZNF480 ZNF600 TGDS POLD3 SUPT7L
ZNF785 CLK2 SIKE1 BUB3 NARF WRAP73 ZNF234 ZNF680 DNA2 RBM22 NRDC TAF7 C1orf52 PAXBP1 PRPF38A TDG HEXD IFT80 NFE2L3 SLC23A3 WDR5B MCM8 PCID2 PAN2 SRSF6
ZNF813 ZNF263 MTO1 TMEM243 MTRF1 NR2C2AP COPS5 DPAGT1 CHTOP EDEM3 PMS1 KCTD6 NAT9 CEP135 LRRC57 ANO2 CRYGS GOLGA3 TMEM216 TXLNA ADPGK NGLY1 ZNF510 PRR14L RBM48
PRR3 MINPP1 RBMX2 TTC39C RBM14 ZNF140 FNTA PGM3 ANAPC4 AGAP6 C9orf40 SMAD6 NOL8 NUDT5 LTO1 HNRNPA2B1 SMG9 CYBC1 CDH26 ACIN1 MSANTD2 GCNA ALPK1 ZNF182 TMEM81
TBPL1 INTS10 BET1 DCP2 CCDC18 IRAK4 TRIP4 SPIDR ALG2

Transcription factor: ZNF761 (zinc finger protein 761)
